Organism: Rattus norvegicus
Source: Alliance of Genome Resources disease annotations
Evidence codes: IEA electronic annotation

Associated genes (1):
- Gata1 (GATA binding protein 1): implicated via orthology, IEA based on GATA1 (Hsa)

Disease: X-linked thrombocytopenia with beta-thalassemia
A hematopoietic system disease characterized by variable thrombocytopenia, hemolytic anemia, splenomegaly, and abnormalities in hemoglobin chain synthesis resulting in imbalance between the alpha and beta chains that has material basis in homozygous or hemizygous missense mutation in the DNA binding domain of the GATA1 gene on chromosome Xp11.23.
Identifier: DOID:0111767
Synonyms: beta-thalassemia-X-linked thrombocytopenia syndrome; thrombocytopenia, platelet dysfunction, hemolysis, and imbalanced globin synthesis; XLTT
Parent terms: is a X-linked recessive disease; is a beta thalassemia; is a thrombocytopenia; is a Hemolysis
